Transcription factor: Pax7 (paired box 7)
Species: Mus musculus
Database: TransmiR v3, ChIP-seq

Level 1: binding at a predicted promoter (245):
mmu-let-7a-2, mmu-mir-100, mmu-mir-101a, mmu-mir-101c, mmu-mir-10b, mmu-mir-1190, mmu-mir-1192, mmu-mir-1193, mmu-mir-1197, mmu-mir-1199, mmu-mir-12180, mmu-mir-12181, mmu-mir-12182, mmu-mir-12184, mmu-mir-12187, mmu-mir-12188, mmu-mir-12191, mmu-mir-12192, mmu-mir-12193, mmu-mir-12194, mmu-mir-12196, mmu-mir-12197, mmu-mir-12201, mmu-mir-12202, mmu-mir-12203,
mmu-mir-1231, mmu-mir-124-1, mmu-mir-124-3, mmu-mir-1249, mmu-mir-124b, mmu-mir-125b-1, mmu-mir-1271, mmu-mir-128-1, mmu-mir-128-2, mmu-mir-129-2, mmu-mir-1291, mmu-mir-130c, mmu-mir-135a-2, mmu-mir-135b, mmu-mir-139, mmu-mir-140, mmu-mir-146b, mmu-mir-148b, mmu-mir-17, mmu-mir-185, mmu-mir-187, mmu-mir-188, mmu-mir-1894, mmu-mir-1897, mmu-mir-18a,
mmu-mir-1902, mmu-mir-1903, mmu-mir-1905, mmu-mir-1906-2, mmu-mir-191, mmu-mir-1927, mmu-mir-1928, mmu-mir-1932, mmu-mir-1938, mmu-mir-193b, mmu-mir-1941, mmu-mir-1942, mmu-mir-1943, mmu-mir-1945, mmu-mir-1946b, mmu-mir-1956, mmu-mir-195a, mmu-mir-1962, mmu-mir-1968, mmu-mir-196a-2, mmu-mir-1970b, mmu-mir-1970c, mmu-mir-19a, mmu-mir-19b-1, mmu-mir-204,
mmu-mir-20a, mmu-mir-216a, mmu-mir-216b, mmu-mir-217, mmu-mir-219a-1, mmu-mir-21a, mmu-mir-21c, mmu-mir-23b, mmu-mir-24-1, mmu-mir-27b, mmu-mir-299b, mmu-mir-29a, mmu-mir-29b-1, mmu-mir-300, mmu-mir-3057, mmu-mir-3071, mmu-mir-3078, mmu-mir-3083b, mmu-mir-3084-2, mmu-mir-3089, mmu-mir-3092, mmu-mir-3099, mmu-mir-3100, mmu-mir-3104, mmu-mir-3105,
mmu-mir-323, mmu-mir-328, mmu-mir-329, mmu-mir-330, mmu-mir-338, mmu-mir-340, mmu-mir-342, mmu-mir-346, mmu-mir-3470a, mmu-mir-3544, mmu-mir-361, mmu-mir-362, mmu-mir-365-1, mmu-mir-365-2, mmu-mir-374b, mmu-mir-376a, mmu-mir-376b, mmu-mir-376c, mmu-mir-380, mmu-mir-3965, mmu-mir-3967, mmu-mir-421, mmu-mir-425, mmu-mir-455, mmu-mir-466k,
mmu-mir-483, mmu-mir-484, mmu-mir-494, mmu-mir-495, mmu-mir-496b, mmu-mir-497a, mmu-mir-497b, mmu-mir-500, mmu-mir-501, mmu-mir-5099, mmu-mir-5103, mmu-mir-5104b, mmu-mir-5108, mmu-mir-5112, mmu-mir-5113, mmu-mir-5119, mmu-mir-5124a, mmu-mir-5128, mmu-mir-5135, mmu-mir-5136, mmu-mir-532, mmu-mir-543, mmu-mir-5615-1, mmu-mir-5615-2, mmu-mir-5620,
mmu-mir-5621, mmu-mir-5625, mmu-mir-5627, mmu-mir-598, mmu-mir-6236, mmu-mir-6344, mmu-mir-6345, mmu-mir-6346, mmu-mir-6347, mmu-mir-6362, mmu-mir-6367, mmu-mir-6370, mmu-mir-6374, mmu-mir-6375, mmu-mir-6379, mmu-mir-6385, mmu-mir-6394, mmu-mir-6405, mmu-mir-6409, mmu-mir-6410, mmu-mir-6537, mmu-mir-654, mmu-mir-6540, mmu-mir-6546, mmu-mir-666,
mmu-mir-667, mmu-mir-670, mmu-mir-679, mmu-mir-681, mmu-mir-688, mmu-mir-6896, mmu-mir-6902, mmu-mir-6903, mmu-mir-6910, mmu-mir-6917, mmu-mir-692-3, mmu-mir-6924, mmu-mir-6935, mmu-mir-6936, mmu-mir-6941, mmu-mir-6944, mmu-mir-695, mmu-mir-6956, mmu-mir-6957, mmu-mir-6973b, mmu-mir-6975, mmu-mir-6991, mmu-mir-7004, mmu-mir-701, mmu-mir-7012,
mmu-mir-7019, mmu-mir-702, mmu-mir-7020, mmu-mir-7023, mmu-mir-7032, mmu-mir-7038, mmu-mir-7046, mmu-mir-7048, mmu-mir-7055, mmu-mir-7073, mmu-mir-708, mmu-mir-713, mmu-mir-7212, mmu-mir-7215, mmu-mir-7223, mmu-mir-7225, mmu-mir-7229, mmu-mir-7239, mmu-mir-7240, mmu-mir-758, mmu-mir-759, mmu-mir-760, mmu-mir-762, mmu-mir-7653, mmu-mir-7656,
mmu-mir-7657, mmu-mir-7658, mmu-mir-7666, mmu-mir-7681, mmu-mir-7688, mmu-mir-7a-1, mmu-mir-8091, mmu-mir-8094, mmu-mir-8095, mmu-mir-8099-2, mmu-mir-8105, mmu-mir-8107, mmu-mir-8109, mmu-mir-8117, mmu-mir-8119, mmu-mir-8120, mmu-mir-882, mmu-mir-92a-1, mmu-mir-9768, mmu-mir-9b-3

Level 2: binding at a promoter supported by high-throughput data (337):
mmu-let-7a-1, mmu-let-7b, mmu-let-7c-2, mmu-let-7d, mmu-let-7e, mmu-let-7f-1, mmu-let-7f-2, mmu-let-7g, mmu-let-7i, mmu-mir-101b, mmu-mir-103-1, mmu-mir-103-2, mmu-mir-106b, mmu-mir-1198, mmu-mir-125a, mmu-mir-129-1, mmu-mir-1306, mmu-mir-130b, mmu-mir-137, mmu-mir-138-2, mmu-mir-147, mmu-mir-149, mmu-mir-151, mmu-mir-15a, mmu-mir-16-1,
mmu-mir-1668, mmu-mir-182, mmu-mir-183, mmu-mir-1839, mmu-mir-1843a, mmu-mir-1843b, mmu-mir-186, mmu-mir-1892, mmu-mir-1893, mmu-mir-1895, mmu-mir-1898, mmu-mir-1929, mmu-mir-1930, mmu-mir-1931, mmu-mir-1933, mmu-mir-1934, mmu-mir-193a, mmu-mir-1947, mmu-mir-1948, mmu-mir-1949, mmu-mir-1950, mmu-mir-1951, mmu-mir-1955, mmu-mir-1958, mmu-mir-1960,
mmu-mir-1964, mmu-mir-1967, mmu-mir-1982, mmu-mir-1983, mmu-mir-200a, mmu-mir-200b, mmu-mir-207, mmu-mir-210, mmu-mir-219b, mmu-mir-22, mmu-mir-25, mmu-mir-26a-2, mmu-mir-26b, mmu-mir-29b-2, mmu-mir-29c, mmu-mir-301a, mmu-mir-301b, mmu-mir-3058, mmu-mir-3060, mmu-mir-3061, mmu-mir-3062, mmu-mir-3064, mmu-mir-3066, mmu-mir-3067, mmu-mir-3068,
mmu-mir-3069, mmu-mir-3075, mmu-mir-3076, mmu-mir-3084-1, mmu-mir-3087, mmu-mir-3091, mmu-mir-3094, mmu-mir-3098, mmu-mir-30c-1, mmu-mir-30d, mmu-mir-30e, mmu-mir-3101, mmu-mir-3103, mmu-mir-3112, mmu-mir-3113, mmu-mir-32, mmu-mir-320, mmu-mir-325, mmu-mir-326, mmu-mir-331, mmu-mir-339, mmu-mir-343, mmu-mir-344-1, mmu-mir-344-2, mmu-mir-344b,
mmu-mir-344c, mmu-mir-344d-1, mmu-mir-344d-2, mmu-mir-344d-3, mmu-mir-344e, mmu-mir-344g, mmu-mir-344h-1, mmu-mir-344h-2, mmu-mir-344i, mmu-mir-345, mmu-mir-3473d, mmu-mir-3473e, mmu-mir-3473f, mmu-mir-3473g, mmu-mir-3474, mmu-mir-350, mmu-mir-3535, mmu-mir-3569, mmu-mir-3572, mmu-mir-3618, mmu-mir-375, mmu-mir-384, mmu-mir-3971, mmu-mir-423, mmu-mir-429,
mmu-mir-466q, mmu-mir-491, mmu-mir-5046, mmu-mir-5101, mmu-mir-5106, mmu-mir-5114, mmu-mir-5116, mmu-mir-5121, mmu-mir-5122, mmu-mir-5123, mmu-mir-5125, mmu-mir-5129, mmu-mir-5131, mmu-mir-5133, mmu-mir-546, mmu-mir-5616, mmu-mir-5618, mmu-mir-5619, mmu-mir-5622, mmu-mir-5623, mmu-mir-5624, mmu-mir-568, mmu-mir-5710, mmu-mir-574, mmu-mir-6335,
mmu-mir-6353, mmu-mir-6359, mmu-mir-6371, mmu-mir-6387, mmu-mir-6399, mmu-mir-6402, mmu-mir-6403, mmu-mir-6407, mmu-mir-6418, mmu-mir-6516, mmu-mir-6538, mmu-mir-671, mmu-mir-6769b, mmu-mir-677, mmu-mir-686, mmu-mir-6897, mmu-mir-6898, mmu-mir-6899, mmu-mir-690, mmu-mir-6900, mmu-mir-6901, mmu-mir-6904, mmu-mir-6905, mmu-mir-6906, mmu-mir-6907,
mmu-mir-6909, mmu-mir-6911, mmu-mir-6912, mmu-mir-6913, mmu-mir-6914, mmu-mir-6915, mmu-mir-6916, mmu-mir-692-1, mmu-mir-6920, mmu-mir-6921, mmu-mir-6922, mmu-mir-6926, mmu-mir-6927, mmu-mir-6928, mmu-mir-693, mmu-mir-6930, mmu-mir-6931, mmu-mir-6932, mmu-mir-6933, mmu-mir-6934, mmu-mir-6937, mmu-mir-6940, mmu-mir-6942, mmu-mir-6946, mmu-mir-6947,
mmu-mir-6948, mmu-mir-6951, mmu-mir-6952, mmu-mir-6955, mmu-mir-6958, mmu-mir-6960, mmu-mir-6962, mmu-mir-6964, mmu-mir-6966, mmu-mir-6967-1, mmu-mir-6967-2, mmu-mir-6968, mmu-mir-697, mmu-mir-6970, mmu-mir-6971, mmu-mir-6979, mmu-mir-698, mmu-mir-6984, mmu-mir-6985, mmu-mir-6986, mmu-mir-6987, mmu-mir-6988, mmu-mir-6989, mmu-mir-6990, mmu-mir-6992,
mmu-mir-6994, mmu-mir-6997, mmu-mir-6998, mmu-mir-6999, mmu-mir-7000, mmu-mir-7001, mmu-mir-7002, mmu-mir-7003, mmu-mir-7006, mmu-mir-7008, mmu-mir-7009, mmu-mir-7016, mmu-mir-7018, mmu-mir-7021, mmu-mir-7022, mmu-mir-7024, mmu-mir-7026, mmu-mir-7027, mmu-mir-7028, mmu-mir-7029, mmu-mir-7030, mmu-mir-7031, mmu-mir-7033, mmu-mir-7034, mmu-mir-7036a,
mmu-mir-7036b, mmu-mir-7037, mmu-mir-7039, mmu-mir-704, mmu-mir-7041, mmu-mir-7042, mmu-mir-7045, mmu-mir-705, mmu-mir-7051, mmu-mir-7052, mmu-mir-7053, mmu-mir-7054, mmu-mir-7059, mmu-mir-706, mmu-mir-7060, mmu-mir-7061, mmu-mir-7063, mmu-mir-7064, mmu-mir-7065, mmu-mir-7067, mmu-mir-707, mmu-mir-7075, mmu-mir-7079, mmu-mir-7081, mmu-mir-7082,
mmu-mir-7083, mmu-mir-7084, mmu-mir-7087, mmu-mir-7089, mmu-mir-7090, mmu-mir-7115, mmu-mir-7116, mmu-mir-7117, mmu-mir-7118, mmu-mir-721, mmu-mir-7219, mmu-mir-7224, mmu-mir-7226, mmu-mir-7227, mmu-mir-7231, mmu-mir-7236, mmu-mir-7237, mmu-mir-744, mmu-mir-7578, mmu-mir-761, mmu-mir-7646, mmu-mir-7647, mmu-mir-7648, mmu-mir-7650, mmu-mir-7651,
mmu-mir-7654, mmu-mir-7655, mmu-mir-7659, mmu-mir-7661, mmu-mir-7662, mmu-mir-7663, mmu-mir-7664, mmu-mir-7665, mmu-mir-7669, mmu-mir-7670, mmu-mir-7672, mmu-mir-7673, mmu-mir-7674, mmu-mir-7675, mmu-mir-7682, mmu-mir-7687, mmu-mir-7b, mmu-mir-802, mmu-mir-8093, mmu-mir-8097, mmu-mir-8101, mmu-mir-8102, mmu-mir-8106, mmu-mir-8108, mmu-mir-8112,
mmu-mir-8114, mmu-mir-8118, mmu-mir-872, mmu-mir-877, mmu-mir-879, mmu-mir-9-2, mmu-mir-9-3, mmu-mir-93, mmu-mir-96, mmu-mir-9769, mmu-mir-98, mmu-mir-99b
